negative regulation of mitotic metaphase/anaphase transition
Bos taurus, Gene Ontology annotations

Any process that stops, prevents, or reduces the frequency, rate or extent of the cell cycle process in which a cell progresses from metaphase to anaphase during mitosis, triggered by the activation of the anaphase promoting complex by Cdc20/Sleepy homolog which results in the degradation of Securin.

Identifier: GO:0045841
Synonyms: down regulation of mitotic metaphase/anaphase transition; down-regulation of mitotic metaphase/anaphase transition; downregulation of mitotic metaphase/anaphase transition
Parent terms: is a regulation of mitotic metaphase/anaphase transition; is a negative regulation of mitotic nuclear division; is a negative regulation of mitotic cell cycle phase transition; is a negative regulation of metaphase/anaphase transition of cell cycle; is a negative regulation of mitotic sister chromatid separation
Regulates: negatively regulates metaphase/anaphase transition of mitotic cell cycle
Child terms with annotated genes: mitotic spindle assembly checkpoint signaling (19)
Aspect: biological process
Evidence codes: IEA electronic annotation

Genes annotated directly (2):
- FBXO5 (F-box protein 5): involved in, IEA
- RAD21 (RAD21 cohesin complex component): involved in, IEA

Further genes annotated to more specific terms (19):
- A0ACM8Q8X2
- BIRC5 (baculoviral IAP repeat containing 5)
- BUB1 (BUB1 mitotic checkpoint serine/threonine kinase)
- BUB1B (BUB1 mitotic checkpoint serine/threonine kinase B)
- BUB3 (BUB3 mitotic checkpoint protein)
- HASPIN (histone H3 associated protein kinase)
- KNTC1 (kinetochore associated 1)
- LOC101904477 (ZW10 interactor-like)
- LOC780876 (MAD2 mitotic arrest deficient-like 1 (yeast)-like)
- MAD1L1 (mitotic arrest deficient 1 like 1)
- PLK1 (polo like kinase 1)
- SPDL1 (spindle apparatus coiled-coil protein 1)
- TEX14 (testis expressed 14, intercellular bridge forming factor)
- TPR (translocated promoter region, nuclear basket protein)
- TRIP13 (thyroid hormone receptor interactor 13)
- TTK (TTK protein kinase)
- ZW10 (zw10 kinetochore protein)
- ZWILCH (zwilch kinetochore protein)
- ZWINT (ZW10 interacting kinetochore protein)
